Transcription factor: ZNF432 (zinc finger protein 432)
Species: Homo sapiens
Database: ChEA3 tissue library, ovary
Content: genes co-expressed with the factor in samples of this tissue

Co-expressed genes (300):
RASGRP3, USP17L7, COX5BP2, C19orf18, AC131056.6, ZNF274, ZNF233, BNIP3P15, CCNG2P1, S100PBP, RP11-213G2.5, RP11-690C23.5, OLFM5P, RP11-1072C15.7, RPSAP33, NDUFB5P1, CEP126, HAPLN4, SPATA6L, GS1-304P7.1, AICDA, PJVK, HSP90AB2P, RP11-467L13.4, ZNF321P,
CCDC102B, VN1R37P, ZNF20, CADM1, PAPLN, AC132008.1, ATCAY, ZNF781, RP11-567M21.3, TBC1D28, VDAC1P8, ANKRD10, AC003045.1, STARD8, RP11-379B18.1, RPS3AP14, ZNF480, TMC2, LINC02898, RPS23P3, KLLN, MKRN9P, ZNF415, CTC-559E9.6, ZNF700,
CHST2, CTD-2554C21.2, CCR4, RP11-362F19.2, OR2S2, TRPV6, ZNF528, GAD1, FUT1, RBMS2P1, IGHVII-53-1, RP11-22C8.1, RP11-521C20.1, RPL7L1P11, MTCYBP24, ZNF404, AC016142.1, AC104981.1, AL133335.1, RBM22P7, RP11-690D19.4, MTND1P3, ELOCP3, AC024082.3, SRSF10P1,
SLN, PLA2G12AP2, RPL19P1, RP11-97F8.1, OSBPL9P4, RP11-478C6.1, RP11-266I3.8, RPL7L1P12, MTATP6P17, ZNF43, RPL34P27, CTD-2290C23.1, AC108925.1, RP11-747H12.3, RPL7P25, RP11-1100L3.4, GHC-1077H7.2, RP11-443I9.1, CCR6, RBM22P6, ATP5MGP2, BNIP3P6, CTD-3092A11.3, RP1-315G1.1, LLPAC-136A2.1,
SIRAL2, DRAXINP1, FKBP4P6, OR8B9P, RP11-820K3.3, CCT7P1, SLC2A7, RP11-768G7.1, MTND4P21, OR52A1, TCTN1, UBE2V1P9, OR2AG2, RP11-701P16.3, ABHD18, RP11-115P21.1, AC064850.4, SULT1C5P, RP1-131F15.2, RBBP8P1, CTD-2501B8.5, MPHOSPH9, ZNF615, ADH7, MYF5,
BNIP3P23, RP11-164H5.1, RP11-159H20.3, RP11-235D19.4, IL27, LDHAL6FP, CPT1B, DMRTC1, CRYBA4, OSTCP2, USP12PY, TMEM132D, C20orf173, MTND2P5, ZNF92P2, AC008810.1, AL135745.1, SMARCE1P3, AGGF1P8, S100A4, RP11-50I19.1, CTC-458A3.1, PSG10P, ETFBKMT, RP11-819M15.1,
IL37, CIR1P1, SRGAP1, RP11-14I17.1, FAM181B, RP11-388G3.1, GPR157, LRRC37A9P, OLA1P2, PSMD10P2, BNIP3P18, TRIM73, CROCCP3, DRC11, HMGB1P8, AC066615.1, AC007279.2, SPACA7, VANGL1, MYO5BP1, GS1-304P7.2, P2RX4, ADAMTS16, AC006987.6, CTD-2542C24.3,
CCIN, RESF1, RPLP0P2, STON1-GTF2A1L, STOML1, INSL6, BTN2A3P, DDX6P2, MIEN1, HIF3A, STARD3, CYP27C1, RP13-75G22.1, CTC-559E9.12, ABCB10P3, ZCWPW2, PANK2, RP11-182N22.7, ZC3H12B, CAPRIN2, NF1P4, ZNF969P, TIPE3, EFTUD2, RP11-1021N1.1,
RP11-578F21.9, TRIM24, RPS7P11, ARL11, LRRC66, HSD3BP4, KRT18P27, RP11-438N5.2, PTPRB, GRIK1, NT5DC4, TYR, GABPB2, VN1R70P, DBF4B, RP11-403D15.1, CDH10, MTND5P1, RPL21P135, IP6K2, NPFFR1, SPMIP5, SLC7A15P, DMRTC1B, OR2G3,
RP11-632K21.3, AC243945.1, DYDC1, RP11-575G13.2, OR51V1, EVC2, AF186192.5, TPH2, VN1R90P, ODF2L, CNDP1, AACSP1, AC063976.7, GDPGP1, DAPK2, MAGEB18, AC006026.1, UBE2F-SCLY, ZNF841, NPHS1, GNE, AURKC, USHBP1, RETREG3, RP11-472B18.1,
SULT1E1, RP1-309K20.6, SRSF12, LYG1, ZNF141, SPEF1, ENKUR, RP11-449L13.2, TMEM163, ZNF284, SLC2A3P4, AC004158.1, TMEM182, RP11-346M5.1, ZNF606, GMFG, TAS2R39, PQBP1, DIPK2B, OR1J2, U51561.1, AC055733.1, CTB-161M19.1, ZNF329, ARHGAP42P4,
CCNHP1, FAUP1, CEBPZOS, PLK4, MTRFR, RP11-462B18.1, CAMKV, TM6SF2, MAP1LC3A, DDX39AP1, OR5P1P, CHST8, ANKRD20A19P, CLEC1A, AC002310.17, NLRP2B, KPNA5, STK31, GUSBP5, ASS1P2, MYL7, ADAM32, ARIH2P1, AC091493.1, CASP8
